Organism: Caenorhabditis elegans
Source: WormEnrichr library Anatomic Associations WormBase 2018
Set type: genes associated with an anatomical structure

Genes (72):
- abcf-3 (ABC transporter domain-containing protein)
- acc-1 (Acetylcholine-gated chloride channel subunit acc-1;Ligand-gated ion channel 50)
- ace-2 (Carboxylic ester hydrolase)
- C10C6.7 (uncharacterized protein)
- cam-1 (Tyrosine-protein kinase receptor cam-1)
- ceh-2 (Homeobox protein ceh-2)
- ceh-28 (Homeobox protein ceh-28)
- ceh-34 (Homeobox protein ceh-34)
- cho-1 (High-affinity choline transporter 1)
- cysl-1 (Cysteine synthase 1)
- dbl-1 (Protein dbl-1)
- dkf-1 (Serine/threonine-protein kinase dkf-1)
- dop-5 (G-protein coupled receptors family 1 profile domain-containing protein)
- eat-4 (Major facilitator superfamily (MFS) profile domain-containing protein;putative vesicular glutamate transporter eat-4)
- egl-17 (uncharacterized protein)
- egl-19 (Voltage-dependent L-type calcium channel subunit alpha)
- egl-36 (Potassium voltage-gated channel protein egl-36)
- fax-1 (Nuclear hormone receptor family member fax-1)
- flp-1 (SQPNFLRF-amide)
- flp-13 (SPSAVPLIRF-amide)
- flp-17 (FMRF-Like Peptide)
- flp-18 (SVPGVLRF-amide 3)
- flp-21 (GLGPRPLRF-amide)
- flp-5 (GAKFIRF-amide)
- gcn-1 (TOG domain-containing protein)
- glr-2 (Glutamate receptor 2)
- glr-8 (Ionotropic glutamate receptor L-glutamate and glycine-binding domain-containing protein)
- gpa-2 (Guanine nucleotide-binding protein alpha-2 subunit)
- gpla-1 (Bursicon)
- ins-10 (INSulin related)
- inx-12 (Innexin-12)
- inx-13 (Innexin)
- inx-3 (Innexin-3)
- kal-1 (WAP-type 'four-disulfide core)
- lite-1 (High-energy light unresponsive protein 1)
- lury-1 (LURY-1-2)
- mgl-1 (G-protein coupled receptors family 3 profile domain-containing protein;putative metabotropic glutamate receptor mgl-1)
- mnm-2 (Zinc finger protein mnm-2)
- mpz-1 (PDZ domain-containing protein)
- ncam-1 (NCAM (neural cell adhesion molecule) homolog)
- nhr-50 (Nuclear receptor domain-containing protein)
- nhr-84 (Nuclear Hormone Receptor family)
- nlp-13 (Neuropeptide-Like Protein)
- nlp-3 (Neuropeptide-Like Protein)
- npr-1 (Neuropeptide receptor npr-1)
- ntc-1 (Nematocin)
- paqr-2 (Adiponectin receptor protein)
- phip-1 (Sex-regulated protein janus-B)
- pnc-1 (nicotinamidase)
- ric-19 (Resistance to inhibitors of cholinesterase protein 19)
- rig-3 (Neuronal immunoglobulin domain-containing protein rig-3)
- rig-5 (Ig-like domain-containing protein)
- rig-6 (Contactin rig-6)
- ser-7 (G-protein coupled receptors family 1 profile domain-containing protein)
- sng-1 (Synaptogyrin homolog 1)
- sptf-3 (Specificity protein transcription factor 3)
- syg-1 (Ig-like domain-containing protein;Synaptogenesis protein syg-1)
- tbx-2 (T-box protein 2)
- ten-1 (EGF-like domain-containing protein;Teneurin-1;Tox-GHH domain-containing protein)
- tor-2 (Torsin)
- trxr-1 (Thioredoxin reductase 1;thioredoxin-disulfide reductase)
- unc-17 (Vesicular acetylcholine transporter unc-17)
- unc-32 (V-type proton ATPase 116 kDa subunit a 1)
- unc-46 (Lysosome-associated membrane glycoprotein 5)
- unc-47 (Vesicular GABA transporter)
- unc-53 (Adapter protein unc-53;Calponin-homology (CH) domain-containing protein)
- unc-7 (Innexin;Innexin unc-7)
- unc-9 (Innexin;Innexin unc-9)
- vab-15 (Homeobox protein vab-15)
- xrn-2 (5'-3' exoribonuclease 2 homolog)
- zag-1 (Zinc finger E-box-binding homeobox protein zag-1)
- zig-4 (Zwei Ig domain protein zig-4)

Gene list: pharyngeal motor neuron(WBbt:0003677)
